intestinal type L enteroendocrine cell differentiation
Sus scrofa, Gene Ontology annotations

The process in which relatively unspecialized cells acquire specialized structural and/or functional features of an intestinal type L enteroendocrine cell. Intestinal type L enteroendocrine cells are found in ileum and large intestine and secrete glucagon-like peptides.

Identifier: GO:7770023
Parent terms: is a enteroendocrine cell differentiation; is a intestinal epithelial cell differentiation
Aspect: biological process
Evidence codes: IEA electronic annotation

Genes annotated directly (1):
- ARX (aristaless related homeobox): involved in, IEA
